Lsd1 family histone demethylases (LSD1)
Drosophila melanogaster, FlyBase gene groups

Identifier: FBgg0000310
Parent terms: subgroup of Histone demethylases (KDM)

Members (1):
- Su(var)3-3 (Suppressor of variegation 3-3)
